# endopeptidase activity

Organism: Arabidopsis thaliana
Source: Gene Ontology annotations
Aspect: molecular function
Evidence codes: IBA biological aspect of ancestor; IDA direct assay; IEA electronic annotation; IMP mutant phenotype

Catalysis of the hydrolysis of internal, alpha-peptide bonds in a polypeptide chain.

Genes annotated directly (13):
- DEG15 (protease-like protein): enables, IMP PMID:17592111
- APA1 (aspartic proteinase A1): enables, IDA PMID:20079503
- S1P (SITE-1 protease): enables, IDA PMID:17662035
- ATSTE24 (Peptidase family M48 family protein): enables, IDA PMID:12039957; IEA
- AT2G35615 (Eukaryotic aspartyl protease family protein): enables, IDA PMID:33790463; IEA
- AT1G31450 (Eukaryotic aspartyl protease family protein): enables, IDA PMID:33790463; IEA
- AT4G10540 (Subtilase family protein): enables, IDA PMID:32291031; IEA
- TPP (thylakoid processing peptide): enables, IDA PMID:9422718
- AT2G44140 (Peptidase family C54 protein): enables, IDA PMID:15494556
- FACE2 (farnesylated protein-converting enzyme 2): enables, IDA PMID:12928436; IMP PMID:18641086; IEA
- AT3G59950 (Peptidase family C54 protein): enables, IDA PMID:15494556
- GAMMA-VPE (gamma vacuolar processing enzyme): enables, IDA PMID:10417725
- AT3G08980 (Peptidase S24/S26A/S26B/S26C family protein): enables, IBA; IEA

Genes annotated directly: enables, IBA (15):
PBB1, AT1G53530, AT1G05140, PBE1, PS1, AT3G26340, AT4G17740, PBA1, PS2, AT1G23465, AT3G57680, PBB2, AT3G45880, AT5G46390, ARASP

Genes annotated directly: enables, IEA (14):
- AT2G20725 (CAAX amino terminal protease family protein)
- AT1G64830 (Eukaryotic aspartyl protease family protein)
- AT3G27110 (Peptidase family M48 family protein)
- SBT3.5 (Subtilase family protein)
- CDR1 (Eukaryotic aspartyl protease family protein)
- AT4G10510 (Subtilase family protein)
- AT4G17840 (CAAX protease self-immunity protein)
- AT2G35260 (CAAX protease self-immunity protein)
- AT3G26085 (CAAX amino terminal protease family protein)
- SBT3.3 (Subtilase family protein)
- AT5G60750 (CAAX amino terminal protease family protein)
- AT1G14270 (CAAX amino terminal protease family protein)
- AT4G10550 (Subtilase family protein)
- AT2G03140 (alpha/beta-Hydrolases superfamily protein)

Further genes annotated to more specific terms (292):
AARE, AIR3, ALE1, ALP, ALPHA-VPE, ARA12, ASPG1, AT1G01300, AT1G02300, AT1G02305, AT1G03220, AT1G03230, AT1G03720, AT1G05840, AT1G06200, AT1G06260, AT1G06900, AT1G08210, AT1G08750, AT1G09130, AT1G09730, AT1G09750, AT1G20150, AT1G20380, AT1G24140,
AT1G25510, AT1G29080, AT1G29090, AT1G29110, AT1G29960, AT1G30600, AT1G32950, AT1G32970, AT1G32980, AT1G44130, AT1G49050, AT1G50380, AT1G51980, AT1G52600, AT1G54680, AT1G56180, AT1G59970, AT1G62290, AT1G65240, AT1G66180, AT1G66210, AT1G66220, AT1G67690, AT1G69020, AT1G69100,
AT1G74130, AT1G74140, AT1G76140, AT1G77480, AT1G79720, AT2G03200, AT2G05920, AT2G17760, AT2G18720, AT2G21430, AT2G21960, AT2G23945, AT2G25870, AT2G27420, AT2G28010, AT2G28030, AT2G28040, AT2G28220, AT2G28225, AT2G31140, AT2G34080, AT2G36670, AT2G39710, AT2G39850, AT2G41160,
AT2G41790, AT2G42980, AT2G45040, AT2G47390, AT3G02450, AT3G02740, AT3G03420, AT3G05775, AT3G14067, AT3G14240, AT3G15710, AT3G19390, AT3G19400, AT3G20015, AT3G42550, AT3G43960, AT3G45310, AT3G46840, AT3G46850, AT3G48480, AT3G49340, AT3G50050, AT3G51330, AT3G51340, AT3G51350,
AT3G51360, AT3G52500, AT3G54400, AT3G54940, AT3G56740, AT3G57470, AT3G59080, AT3G61820, AT4G00590, AT4G01610, AT4G04460, AT4G10520, AT4G10530, AT4G11310, AT4G11320, AT4G15040, AT4G16190, AT4G16563, AT4G16640, AT4G20310, AT4G20430, AT4G21323, AT4G21630, AT4G21640, AT4G21650,
AT4G22050, AT4G23520, AT4G30020, AT4G30030, AT4G30040, AT4G33490, AT4G33620, AT4G35880, AT5G03620, AT5G05050, AT5G07030, AT5G10080, AT5G10540, AT5G10760, AT5G10770, AT5G11940, AT5G17080, AT5G19100, AT5G19110, AT5G19120, AT5G22850, AT5G24820, AT5G25640, AT5G27290, AT5G28550,
AT5G36260, AT5G37540, AT5G38510, AT5G38747, AT5G42620, AT5G43100, AT5G44530, AT5G45120, AT5G45640, AT5G45650, AT5G48430, AT5G51540, AT5G51740, AT5G56730, AT5G58810, AT5G58820, AT5G58830, AT5G58840, AT5G59100, AT5G59130, AT5G59190, AT5G65620, AT5G66960, AT5G67090, ATSBT5.2,
BETA-VPE, CEP1, CEP2, CEP3, CLP2, clpP, CLPP3, CLPP4, CLPP5, CLPP6, CLPR1, CLPR4, COP9, CP1, DDI1, DEG1, DEG10, DEG11, DEG12, DEG13, DEG14, DEG2, DEG3, DEG4, DEG5,
DEG7, DEG8, DEG9, DEK1, DELTA-VPE, EGY1, EGY2, EGY3, EMB2083, emb2458, EMB3144, ESD4, ESP, FTSH1, ftsh10, FTSH11, FTSH12, ftsh3, ftsh4, FTSH6, ftsh7, FTSH8, ftsh9, FtsHi1, KOM,
LON1, LON2, LON3, LON4, MC1, MC2, MC3, MC4, MC5, MC6, MC7, MC8, MC9, MMP, MPPalpha, MPPBETA, NANA, NCLPP7, OTS2, PCS1, PLSP1, Plsp2A, PREP1, PREP2, RBL1,
RBL10, RBL12, RBL13, RBL14, RBL15, RBL2, RBL3, RBL4, RBL5, RBL6, RBL7, RD19, RD21A, RD21B, SAG12, SBT1.3, SBT3.12, SBT4.12, SBT4.13, SBT5.4, SBTI1.1, SDD1, SLP2, SLP3, SPP,
SPPA, SPPL1, SPPL2, SPPL3, SPPL4, SPPL5, TPP2, UBP26, ULP1D, UND, UNE17, VAR1, VAR2, XBCP3, XCP1, XCP2, XSP1

Identifier: GO:0004175
Parent terms: is a peptidase activity
Child terms with annotated genes: aspartic-type endopeptidase activity (77); cysteine-type endopeptidase activity (61); metalloendopeptidase activity (54); serine-type endopeptidase activity (127); threonine-type endopeptidase activity (6); signal peptidase activity (6); oligopeptidase activity (1)
